Organism: Rattus norvegicus
Source: miEAA, GO Annotations indirect mature

microRNAs (5):
- rno-miR-181a-5p
- rno-miR-30a-5p
- rno-miR-30b-5p
- rno-miR-30c-5p
- rno-miR-34a-5p

microRNA set: regulation of intrinsic apoptotic signaling pathway by p53 class mediator (GO:1902253)
